# retrograde axonal transport

Organism: Homo sapiens
Source: Harmonizome dataset GO Biological Process Annotations 2023
Set type: biological process
Association: gene-biological process associations from curated gene annotations
Measurement: association by literature curation

The directed movement of organelles or molecules along microtubules from the cell periphery toward the cell body in nerve cell axons. (Gene Ontology, GO_0008090)

Genes (16):
- ACTR10 (actin related protein 10)
- APEX1 (apurinic/apyrimidinic endodeoxyribonuclease 1)
- DLG2 (discs large MAGUK scaffold protein 2)
- DST (dystonin)
- DYNC1H1 (dynein cytoplasmic 1 heavy chain 1)
- FBXW11 (F-box and WD repeat domain containing 11)
- KIF1A (kinesin family member 1A)
- KIF1C (kinesin family member 1C)
- KIF5A (kinesin family member 5A)
- KIF5B (kinesin family member 5B)
- MAP1A (microtubule associated protein 1A)
- MGARP (mitochondria localized glutamic acid rich protein)
- NEFL (neurofilament light chain)
- PAFAH1B1 (platelet activating factor acetylhydrolase 1b regulatory subunit 1)
- SOD1 (superoxide dismutase 1)
- TMEM108 (transmembrane protein 108)

Link: http://amigo.geneontology.org/amigo/term/GO_0008090
